GO term: inositol monophosphate 4-phosphatase activity
Species: Bos taurus
Database: Gene Ontology annotations
Description: Catalysis of the reaction:1D-myo-inositol 4-phosphate + H2O = myo-inositol + phosphate.
Identifier: GO:0052833
Parent terms: is a inositol monophosphate phosphatase activity
Aspect: molecular function
Evidence codes: IEA electronic annotation; ISS sequence or structural similarity

Genes annotated directly (2):
- INPP5F (inositol polyphosphate-5-phosphatase F): enables, IEA
- IMPA1 (inositol monophosphatase 1): enables, ISS; IEA
